GO term: regulation of type B pancreatic cell apoptotic process
Species: Danio rerio
Database: Gene Ontology annotations
Description: Any process that modulates the frequency, rate or extent of type B pancreatic cell apoptotic process.
Identifier: GO:2000674
Synonyms: regulation of pancreatic B cell apoptosis; regulation of pancreatic beta cell apoptosis
Parent terms: is a regulation of epithelial cell apoptotic process
Regulates: regulates type B pancreatic cell apoptotic process
Aspect: biological process
Evidence codes: IMP mutant phenotype

Genes annotated directly (1):
- zranb3 (zinc finger, RAN-binding domain containing 3): acts upstream of or within, IMP PMID:31324766
